response to nicotine (GO:0035094)
Rattus norvegicus, miEAA, GO Annotations indirect mature

microRNAs (20):
- rno-let-7a-5p
- rno-let-7d-5p
- rno-let-7e-5p
- rno-miR-1-3p
- rno-miR-125a-5p
- rno-miR-132-3p
- rno-miR-155-5p
- rno-miR-15b-5p
- rno-miR-16-5p
- rno-miR-181a-5p
- rno-miR-206-3p
- rno-miR-290
- rno-miR-29b-1-5p
- rno-miR-29b-3p
- rno-miR-320-3p
- rno-miR-338-3p
- rno-miR-34a-5p
- rno-miR-378a-3p
- rno-miR-494-3p
- rno-miR-664-3p
